# resistance to chemicals: increased (latrunculin B)

Organism: Saccharomyces cerevisiae S288C
Source: Saccharomyces Genome Database phenotype annotations

Genes whose perturbation gives this phenotype (2):
- GVP36 (Gvp36p): null, classical genetics PMID:18156177
- KAP123 (karyopherin KAP123): null, classical genetics PMID:19930464

Parent terms: is a resistance to chemicals: increased
